11678601-Table5
Homo sapiens, Enrichr library GeneSigDB

Study: PMID:11678601
Set type: gene signatures transcribed from tables of published papers
Resource: https://pubmed.ncbi.nlm.nih.gov/22110038/

Genes (14):
STT3A, AC100786.1, AC010724.3, RPS24, RPL41, RPL34, RPS4X, MVD, SLC1A6, RPS27A, EIF5, RPL21, TARS1, RPS20
